spermatogenic failure 88
Mus musculus, Alliance of Genome Resources disease annotations

A spermatogenic failure characterized by nonobstructive azoospermia due to prepachytene meiotic arrest of sperm that has material basis in homozygous or compound heterozygous mutation in the KASH5 gene on chromosome 19q13.33.

Identifier: DOID:0070587
Synonyms: SPGF88
Parent terms: is a autosomal recessive disease; is a spermatogenic failure
Evidence codes: IEA electronic annotation

Associated genes (1):
- Kash5 (KASH domain containing 5): implicated via orthology, IEA based on KASH5 (Hsa)
